Disease: Infantile Nephropathic Cystinosis
Species: Homo sapiens
Database: Rat Genome Database disease ontology annotations
Identifier: DOID:9002476
Parent terms: is a cystinosis
Evidence codes: IAGP association of genotype and phenotype

Genes annotated directly (1):
- CTNS (cystinosin, lysosomal cystine transporter): IAGP from ClinVar PMID:12204010
